global genome nucleotide-excision repair
Homo sapiens, Gene Ontology annotations

The nucleotide-excision repair process in which DNA lesions are removed from nontranscribed strands and from transcriptionally silent regions over the entire genome.

Identifier: GO:0070911
Synonyms: GG-NER; GGR; global genome NER; global genomic nucleotide-excision repair; global genomic repair
Parent terms: is a nucleotide-excision repair
Aspect: biological process
Evidence codes: TAS traceable author statement

Genes annotated directly (2):
- RNF111 (ring finger protein 111): involved in, TAS
- USP45 (ubiquitin specific peptidase 45): involved in, TAS
